# urea cycle

Organism: Dictyostelium discoideum
Source: Gene Ontology annotations
Aspect: biological process
Evidence codes: IBA biological aspect of ancestor

The sequence of reactions by which arginine is synthesized from ornithine, then cleaved to yield urea and regenerate ornithine. The overall reaction equation is NH3 + CO2 + aspartate + 3 ATP + 2 H2O = urea + fumarate + 2 ADP + 2 phosphate + AMP + diphosphate.

Genes annotated directly (1):
- DDB_G0289195 (arginase/agmatinase/formiminoglutamase family protein): involved in, IBA

Identifier: GO:0000050
Synonyms: ornithine cycle; urea biosynthesis; urea biosynthetic process
Parent terms: is a biosynthetic process; is a urea metabolic process
